Gene list: Bowed and upward slanting eyebrows
Species: Homo sapiens
Database: Enrichr library DisGeNET
Set type: genes associated with a disease
Resource: https://www.disgenet.org

Genes (68):
- ASXL3 (ASXL transcriptional regulator 3)
- RPS23 (ribosomal protein S23)
- RAD21 (RAD21 cohesin complex component)
- PIGV (phosphatidylinositol glycan anchor biosynthesis class V)
- CTBP1 (C-terminal binding protein 1)
- TFAP2B (transcription factor AP-2 beta)
- NECTIN1 (nectin cell adhesion molecule 1)
- KIFBP (kinesin family binding protein)
- CLP1 (cleavage factor polyribonucleotide kinase subunit 1)
- HDAC4 (histone deacetylase 4)
- ACTB (actin beta)
- KMT2A (lysine methyltransferase 2A)
- SETD5 (SET domain containing 5)
- CHST3 (carbohydrate sulfotransferase 3)
- FGFRL1 (fibroblast growth factor receptor like 1)
- MEGF8 (multiple EGF like domains 8)
- HSPA9 (heat shock protein family A (Hsp70) member 9)
- FAR1 (fatty acyl-CoA reductase 1)
- RAP1B (RAP1B, member of RAS oncogene family)
- CHSY1 (chondroitin sulfate synthase 1)
- EP300 (EP300 lysine acetyltransferase)
- C12orf57 (chromosome 12 open reading frame 57)
- SOX11 (SRY-box transcription factor 11)
- KDM6A (lysine demethylase 6A)
- COLEC10 (collectin subfamily member 10)
- NSD2 (nuclear receptor binding SET domain protein 2)
- PACS1 (phosphofurin acidic cluster sorting protein 1)
- RAP1A (RAP1A, member of RAS oncogene family)
- ASPM (assembly factor for spindle microtubules)
- AUTS2 (activator of transcription and developmental regulator AUTS2)
- TGDS (TDP-glucose 4,6-dehydratase)
- CREBBP (CREB binding lysine acetyltransferase)
- SPECC1L (sperm antigen with calponin homology and coiled-coil domains 1 like)
- CRKL (CRK like proto-oncogene, adaptor protein)
- TMEM237 (transmembrane protein 237)
- COLEC11 (collectin subfamily member 11)
- MBD5 (methyl-CpG binding domain protein 5)
- HDAC8 (histone deacetylase 8)
- LRPPRC (leucine rich pentatricopeptide repeat containing)
- SMC1A (structural maintenance of chromosomes 1A)
- MAPK1 (mitogen-activated protein kinase 1)
- KDM1A (lysine demethylase 1A)
- AHI1 (Abelson helper integration site 1)
- ACTG1 (actin gamma 1)
- MASP1 (MBL associated serine protease 1)
- NIPBL (NIPBL cohesin loading factor)
- ASXL2 (ASXL transcriptional regulator 2)
- ABCC9 (ATP binding cassette subfamily C member 9)
- TAF6 (TATA-box binding protein associated factor 6)
- SMARCA2 (SWI/SNF related BAF chromatin remodeling complex subunit ATPase 2)
- EHMT1 (euchromatic histone lysine methyltransferase 1)
- TWIST2 (twist family bHLH transcription factor 2)
- CSNK2A1 (casein kinase 2 alpha 1)
- MEIS2 (Meis homeobox 2)
- LETM1 (leucine zipper and EF-hand containing transmembrane protein 1)
- RPS6KA3 (ribosomal protein S6 kinase A3)
- CPLX1 (complexin 1)
- ECEL1 (endothelin converting enzyme like 1)
- KMT2D (lysine methyltransferase 2D)
- BCR (BCR activator of RhoGEF and GTPase)
- CDH11 (cadherin 11)
- SIN3A (SIN3 transcription regulator family member A)
- SMC3 (structural maintenance of chromosomes 3)
- SZT2 (SZT2 subunit of KICSTOR complex)
- KCNK9 (potassium two pore domain channel subfamily K member 9)
- OTUD6B (OTU deubiquitinase 6B)
- INPP5E (inositol polyphosphate-5-phosphatase E)
- NELFA (negative elongation factor complex member A)
